SDHA
Homo sapiens, Enrichr library BioPlex 2017

Set type: proteins that physically interact with the named protein or belong to its complex
Resource: http://bioplex.hms.harvard.edu/

Genes (10):
SDHAF3, PDP1, PDZRN3, SDHAF2, SDHAF4, SDHB, SIRT3, ACAD9, PDSS1, PDSS2
